Organism: Homo sapiens
Source: Harmonizome dataset Phosphosite Textmining Biological Term Annotations
Set type: biological term
Association: protein-biological term associations by occurrence of biological term in abstracts of publications describing phosphosite on protein
Measurement: association by text-mining

Genes (116):
AGO2, AKT1, ALK, ALOX5, ARHGAP24, ATF2, ATM, BAD, BCL2, CALD1, CAMK2A, CASP9, CDK1, CDK2, CDKN1A, CEBPB, CFL1, CHEK1, CHEK2, CREB1, CRYAB, CTBP1, CTBP2, DDIT3, DLG4,
EEF2, EEF2K, EGFR, EIF4EBP1, ELAVL1, EP300, ERBB3, EZR, FOXO1, FOXO3, FPR1, GABRG2, GATA4, GSK3A, GSK3B, GYS1, H2AX, H3C1, HNRNPA0, HSF1, HSPB1, HTR1B, JUN, KRT8, LIMK1,
LIMK2, LSP1, MAOA, MAP2K1, MAP2K2, MAP2K4, MAP3K5, MAP3K8, MAPK1, MAPK14, MAPK3, MAPK8, MAPKAPK2, MCL1, MET, MKNK1, MKNK2, MSN, MYC, MYL12B, MYL9, NACC1, NCOA2, NFE2L2, NFKBIA,
NOS3, NR1I3, NR3C1, NR4A1, OSMR, PDX1, PFN1, PGR, PKN1, PKN2, PLA2G4A, PPP1R12A, PPP1R14A, PRKAA1, PRKAA2, PRKAB1, PRKCD, PRKDC, PTK2, PXN, RDX, RELA, ROCK2, RPS6KA1, RPS6KA5,
RPS6KB1, RUNX2, SCN10A, SCN8A, SGK1, SPI1, SRC, STAT1, STAT3, STMN1, SYK, TAB1, TP53, TSC2, VIM, ZAP70

Gene list: pyridines
Any organonitrogen heterocyclic compound based on a pyridine skeleton and its substituted derivatives. (Chemical Entities of Biological Interest Ontology, CHEBI_26421)
